Organism: Homo sapiens
Source: DISEASES (Jensen lab), knowledge channel; confidence from 1 to 5

Genes annotated directly (3):
- ZIC1 (Zic family zinc finger 1): confidence 5, MedlinePlus
- FOXC1 (forkhead box C1): confidence 5, MedlinePlus
- ZIC4 (Zic family zinc finger 4): confidence 5, MedlinePlus

Term: ICD10:Q03
